Organism: Mus musculus
Source: Alliance of Genome Resources curated wild-type expression
Aspect: anatomical structure

Genes expressed here (7):
- Dnmt1 (DNA methyltransferase 1): (TS28, RNA in situ)
- Kdm1a (lysine (K)-specific demethylase 1A): (TS28, RNA in situ)
- Lef1 (lymphoid enhancer binding factor 1): (TS28, RNA in situ)
- Lrp5 (low density lipoprotein receptor-related protein 5): (TS28, RNA in situ)
- Wif1 (Wnt inhibitory factor 1): (TS28, RNA in situ)
- Wnt3a (WNT family member 3A): (TS28, RNA in situ)
- Wnt9a (WNT family member 9A): (TS28, RNA in situ)

Further genes annotated to more specific terms (2):
Acta1, Acta2

Structure: muscle layer of prostatic urethra
The muscle layer of prostatic urethra (muprur) (TS:28-28) is the thick layer of muscle towards the outside of the prostatic urethra. Subdivided into smooth muscle layer of prostatic urethra and rhabdosphincter of male (syn: striated muscle layer of prostatic urethra).
Identifier: EMAPA:30956
Parent terms: part of prostatic urethra
Child terms with annotated genes: rhabdosphincter of male (2); smooth muscle layer of prostatic urethra (7)
